# TCF23 (transcription factor 23)

Organism: Homo sapiens
Source: ChEA3 tissue library, urinary
Content: genes co-expressed with the factor in samples of this tissue

Co-expressed genes (300):
NPFFR1, ZNF665, CTB-134H23.3, SVOP, OR7D2, ZNF556, PCDHA9, PRSS40A, GPR82, RP11-339B9.1, ZNF843, RBM22P2, SLC26A8, RP11-307A17.2, SLC24A4, CIBAR1P2, MEFV, SAG, TTC16, CCDC27, CTD-2521M24.4, AP4S1, KIR3DX1, PRLHR, RP11-586D19.1,
ZBTB8B, FAM221A, ZKSCAN3, C5AR2, RP11-809N15.3, LRTOMT, MOGAT3, KCNA7, OPRD1, LRRC57, MS4A10, RP11-15G8.1, TERB1, CEACAM22P, CTRC, BNIP3P28, CFAP107, DNAAF1, SLC19A4P, ZNF490, CEACAM8, RP11-270M14.1, NLRP12, RP11-331G2.6, C1orf167,
MRPS17P1, RP11-111M22.2, C2orf81, ZNF674, ELOCP33, NOS2P3, RP1-34L19.1, LRRD1, ZNF793, RP11-58E21.1, CTC-539A10.7, MPLKIP, TMEM239, PTGES3L, BEND2, KCTD19, CFAP97D1, CRX, IHO1, NEK5, WDR31, OTUD6A, PAAF1, RPS6KA5, RP11-266L9.1,
SV2C, ADGRD2, RPL29P25, PRR19, PABIR3, ZNF273, SLC27A5, RP11-566K19.12, XPNPEP3, RP11-570L14.1, CSTL1, MTO1, ATP1B4, CNR2, XAGE5, CD300LG, DAND5, OR51E2, CDHR4, RP11-624J6.2, ZNF774, ABHD1, HAMP, RNF222, SPN,
CASP16P, IARS2P1, ZNF169, LINC03042, GOSR1, AL354828.1, TCEANC2, CHST6, SLC25A45, DRAXIN, FAM9C, LCTL, ZC3H12D, ASB18, BLOC1S6, CIMIP5, POU5F1B, FRRS1L, CSF2RA, GNRHR2, IZUMO2, ZNF70, TSLIG3C, FBXO48, CA6,
P2RX5-TAX1BP3, PXMP4, FAAP24, RILPL2, TLCD2, RAD51D, HINFP, RNF115, L2HGDH, KRT42P, METTL21A, CCDC81, MORN3, LDHBP1, PCDHGA6, HOATZ, TMEM236, C4orf36, SLIRP-OT1, FAM9B, IL12RB1, SLC4A8, CTCFL, HNRNPA1P54, DHODH,
MTFMT, WFDC8, TMEM266, NIBAN3, NKAP, GFOD2, RP11-286N22.8, RP11-77H9.1, ZNF347, CACNG8, TBC1D27P, CYP1A2, KRTAP9-6, ZNF716, FAM227A, NWD1, MYCBPAP, WDR93, STRC, CHRNB4, TAF8, MYT1L, FFAR4, ZNF835, EFCAB11,
PRR23C, COL20A1, KCNG4, KIF6, CTD-3105H18.14, HMGB1P8, LY9, CYSLTR1, CCR4, SLC13A5, AGBL2, RP5-1000K24.2, GSG1, OR7E94P, SLC5A5, ZBTB3, MTND2P12, USHBP1, RP11-310N16.1, AGBL1, LGI1, CEP43, AC016712.1, RP11-169L17.3, ACBD7,
ZNF829, MPIG6B, BRDT, SLC52A1, GRM6, CYP2B7P, LAIR1, RP3-499B10.3, FFAR1, CTD-2206N4.4, PLEKHD1, DNAAF6, SPP2, RP11-74M13.4, BCAS4, C1orf141, RP11-805L22.2, RNFT2, SCAI, CTD-3006G17.2, FAM74A4, ATCAY, TSSC2, BCL2L14, ZNF396,
GTF2IP11, MAP1LC3C, HELB, DCDC1, DNAJC5B, AC105339.1, GOLGA6L22, A1BG, TOGARAM2, ZNF26, ARL11, CCDC73, CNBD2, AC111200.2, FCRL2, GABRG3, FAM186A, RASGRP3, FTO, INGX, RP4-701O16.5, LPO, POLN, AMER3, ZNF568,
SPATA31A7, FBXL18, CRYBB2P1, GFI1B, TRUB2, DMBT1L1, UNGP1, CLN3, NLRP8, HERC2P8, RP11-390M11.1, CA5B, USP8, RP11-209M4.1, ZNF554, CEP126, NIM1K, RP11-386I23.1, CNKSR3, ZBTB8A, NAP1L6P, ZNF382, GPR12, RP11-44F14.1, AC008132.13,
RP11-10O17.1, MTND4P30, RP11-2I17.1, RP11-483G21.3, ZBTB25, HERC2P5, ZNF157, RP13-130D24.1, ETFBKMT, ZNF726, LYRM7, ADAM3A, ABHD18, FLJ42102, ZNF788P, E2F3P2, PCDHB1, LYRM4, STKLD1, PDE12, ATP1A4, AKR1D1, WBP2NL, GRAMD4P7, RP11-730A19.5
